HEXD (Homo sapiens): relations recorded in curated interaction databases

HEXD interacts with ADPRS (IntAct/BioGRID/HPRD) [PMID 16169070]; C7orf25 (IntAct/BioGRID/HPRD) [PMID 16169070]; CEBPZ (HPRD) [PMID 16169070]; EEF1D (IntAct/BioGRID/HPRD) [PMID 16169070]; EGFR (BioGRID) [PMID 28065597]; GDPD2 (IntAct/BioGRID/HPRD) [PMID 16169070]; GLRX3 (IntAct/BioGRID) [PMID 16169070]; H3-4 (IntAct/BioGRID) [PMID 30021884]; PQBP1 (HPRD) [PMID 16169070]; PRKN (IntAct/HPRD) [PMID 16169070]; PSD (IntAct/BioGRID/HPRD) [PMID 16169070]; RILPL2 (IntAct/BioGRID) [PMID 16169070]; TUBB3 (BioGRID/HPRD) [PMID 16169070]; TUBB4A (IntAct) [PMID 16169070]; ZFP36L2 (BioGRID) [PMID 29449217].